microRNA set: C6orf1
Species: Homo sapiens
Database: miEAA, NPInter mature

microRNAs (7):
- hsa-miR-485-3p
- hsa-miR-495-3p
- hsa-miR-668-3p
- hsa-miR-100-5p
- hsa-miR-5688
- hsa-miR-6884-5p
- hsa-miR-361-3p
